# ROS TALE Del-1 iModulon

Organism: Escherichia coli K-12 MG1655
Source: iModulonDB, dataset modulome
Method: independent component analysis of an RNA expression compendium
Expression variance explained: 0.14%

Member genes:
- yhhH (b3483): PF15631 family protein YhhH [Function unknown]
- yhhJ (b3485): ABC transporter family protein YhhJ [Defense mechanisms]
- rbbA (b3486): ribosome-associated ATPase [Defense mechanisms]
- yhiI (b3487): putative membrane fusion protein YhiI [Cell wall/membrane/envelope biogenesis]
- yhiN (b3492): putative oxidoreductase YhiN [Function unknown]
- pitA (b3493): metal phosphate:H(+) symporter PitA [Inorganic ion transport and metabolism]
- uspB (b3494): putative universal stress (ethanol tolerance) protein B [Function unknown]
- uspA (b3495): universal stress global stress response regulator [Signal transduction mechanisms]
- dtpB (b3496): dipeptide/tripeptide:H(+) symporter DtpB [Intracellular trafficking, secretion, and vesicular transport]
- rsmJ (b3497): 16S rRNA m(2)G1516 methyltransferase [Translation, ribosomal structure and biogenesis]
- prlC (b3498): oligopeptidase A [Amino acid transport and metabolism]
- rlmJ (b3499): 23S rRNA m(6)A2030 methyltransferase [Translation, ribosomal structure and biogenesis]
- gor (b3500): glutathione reductase (NADPH) [Energy production and conversion]
- arsC (b3503): arsenate reductase [Inorganic ion transport and metabolism]

Function: Unknown
Category: Unknown
